UDP-glucuronate decarboxylase activity
Gallus gallus, Gene Ontology annotations

Catalysis of the reaction: H+ + UDP-alpha-D-glucuronate = CO2 + UDP-alpha-D-xylose.

Identifier: GO:0048040
Synonyms: UDP-glucuronic acid decarboxylase activity
Parent terms: is a carboxy-lyase activity
Aspect: molecular function
Evidence codes: IBA biological aspect of ancestor; IEA electronic annotation

Genes annotated directly (1):
- UXS1 (UDP-glucuronate decarboxylase 1): enables, IEA; IBA
